Disease: Soluble Transferrin Receptor Measurement
Species: Homo sapiens
Database: DisGeNET, all sources
UMLS: C3541318
Class: Laboratory Procedure

Score 0.1 to 0.3 (7):
PAFAH1B2 PCSK7 SLC17A3 SIK3 SIDT2 TMPRSS6 APOA1-AS
